Cell type: Astrocyte-like cells, NA
Species: Homo sapiens
Database: singleCellBase
Papers: CD49f Is a Novel Marker of Functional and Reactive Human iPSC-Derived Astrocytes
Tissue: NA

Markers, PMID 32485136 (10):
INSIG2, GAPDH, IGFBP5, SLC2A1, VEGFA, ADM, BNIP3, HILPDA, COXFA4L2, EIF1
